Organism: Homo sapiens
Source: DSigDB
Evidence: PubChem bioassay activity

Targets (17):
- AHR (aryl hydrocarbon receptor): AhR Potency (uM) 3.34915 uM
- ALDH1A1 (aldehyde dehydrogenase 1 family member A1): Potency 3.1623 uM
- DRD1 (dopamine receptor D1): Potency 1.0 uM
- EHMT2 (euchromatic histone lysine methyltransferase 2): Potency 6.3096 uM
- HTR1B (5-hydroxytryptamine receptor 1B)
- HTR1D (5-hydroxytryptamine receptor 1D)
- HTR1E (5-hydroxytryptamine receptor 1E)
- HTR1F (5-hydroxytryptamine receptor 1F)
- HTR2A (5-hydroxytryptamine receptor 2A)
- HTR2B (5-hydroxytryptamine receptor 2B)
- HTR2C (5-hydroxytryptamine receptor 2C)
- HTR5A (5-hydroxytryptamine receptor 5A)
- HTR6 (5-hydroxytryptamine receptor 6)
- HTR7 (5-hydroxytryptamine receptor 7)
- MYC (MYC proto-oncogene, bHLH transcription factor)
- RGS4 (regulator of G protein signaling 4): Potency 18.8876 uM
- VDR (vitamin D receptor): Potency 28.1838 uM

Compound: methysergide
